Phenotype: decreased cellular calcium level
Species: Schizosaccharomyces pombe
Database: PomBase single-locus phenotype annotations
Description: A cell phenotype observed in the vegetative growth phase of the life cycle in which the amount of calcium ion measured in a cell is lower than normal.
Identifier: FYPO:0001197
Synonyms: decreased cellular calcium ion level; decreased cellular calcium level during vegetative growth; reduced cellular calcium level
Parent terms: is a decreased level of substance in cell during vegetative growth; is a altered cellular calcium level
Child terms with annotated genes: decreased cellular calcium level during cellular response to salt stress (1); decreased sequestered calcium level (1); decreased cytosolic calcium level (3)

Genes whose perturbation gives this phenotype (2):
- pkd2 (plasma membrane TRP-like calcium ion channel Pkd2): pkd2-B42 (amino_acid_deletion_and_mutation, Not assayed or wild type, Substance quantification) PMID:36200871
- yam8 (plasma membrane stretch-activated calcium ion channel Yam8): yam8delta (deletion, Enzyme assay data) PMID:11016847; ehs1-1 (amino_acid_mutation, Not assayed or wild type, Enzyme assay data) PMID:11016847

Further genes annotated to more specific terms (3):
cta3, pmk1, sid2
